Cistugo seabrae: curated Gene Ontology annotations
Source: UniProt-GOA
Evidence codes: ISS sequence or structural similarity

mitochondrial inner membrane (cellular component, GO:0005743)
- MT-CYB (Cytochrome b): located in, ISS
